Osmerus mordax: curated Gene Ontology annotations
Source: UniProt-GOA
Evidence codes: ISS sequence or structural similarity

GATOR2 complex (cellular component, GO:0061700)
- seh1l (Nucleoporin SEH1): part of, ISS

Golgi apparatus (cellular component, GO:0005794)
- ARL1 (ADP-ribosylation factor-like protein 1): located in, ISS

cytoplasm (cellular component, GO:0005737)
- ARL1: located in, ISS
- ufm1 (Ubiquitin-fold modifier 1): located in, ISS

cytoskeleton (cellular component, GO:0005856)
- ACT1 (Actin, cytoplasmic 1): located in, ISS

dense body (cellular component, GO:0097433)
- ACT1: located in, ISS

endoplasmic reticulum (cellular component, GO:0005783)
- ddrgk1 (DDRGK domain-containing protein 1): located in, ISS

endoplasmic reticulum membrane (cellular component, GO:0005789)
- ddrgk1: is active in, ISS; located in, ISS

focal adhesion (cellular component, GO:0005925)
- ACT1: located in, ISS

kinetochore (cellular component, GO:0000776)
- seh1l: colocalizes with, ISS

lysosomal membrane (cellular component, GO:0005765)
- seh1l: located in, ISS

mitochondrial large ribosomal subunit (cellular component, GO:0005762)
- mrpl36 (Large ribosomal subunit protein bL36m): part of, ISS

mitochondrion (cellular component, GO:0005739)
- mrpl36: located in, ISS

nuclear pore outer ring (cellular component, GO:0031080)
- seh1l: part of, ISS

nucleus (cellular component, GO:0005634)
- ufm1: located in, ISS

plasma membrane (cellular component, GO:0005886)
- ACT1: located in, ISS

trans-Golgi network (cellular component, GO:0005802)
- ARL1: located in, ISS

GTP binding (molecular function, GO:0005525)
- ARL1: enables, ISS

GTPase activity (molecular function, GO:0003924)
- ARL1: enables, ISS

UFM1 conjugating enzyme activity (molecular function, GO:0061657)
- ufc1 (Ubiquitin-fold modifier-conjugating enzyme 1): enables, ISS

UFM1-modified protein reader activity (molecular function, GO:0141185)
- ddrgk1: enables, ISS

calcium ion binding (molecular function, GO:0005509)
- TNNC1 (Troponin C, slow skeletal and cardiac muscles): enables, ISS

enzyme activator activity (molecular function, GO:0008047)
- ARL1: enables, ISS

methylthioribulose 1-phosphate dehydratase activity (molecular function, GO:0046570)
- apip (Methylthioribulose-1-phosphate dehydratase): enables, ISS

phospholipase D activator activity (molecular function, GO:1990583)
- ARL1: enables, ISS

zinc ion binding (molecular function, GO:0008270)
- apip: enables, ISS

Golgi organization (biological process, GO:0007030)
- ARL1: involved in, ISS

L-methionine cycle (biological process, GO:0033353)
- apip: involved in, ISS

attachment of mitotic spindle microtubules to kinetochore (biological process, GO:0051315)
- seh1l: involved in, ISS

cellular response to nutrient levels (biological process, GO:0031669)
- seh1l: involved in, ISS

mRNA stabilization (biological process, GO:0048255)
- VIP (Glucagon / GIP / secretin / VIP family domain-containing protein): involved in, ISS

mitotic metaphase chromosome alignment (biological process, GO:0007080)
- seh1l: involved in, ISS

negative regulation of IRE1-mediated unfolded protein response (biological process, GO:1903895)
- ddrgk1: involved in, ISS

negative regulation of PERK-mediated unfolded protein response (biological process, GO:1903898)
- ddrgk1: involved in, ISS

nuclear pore organization (biological process, GO:0006999)
- seh1l: involved in, ISS

positive regulation of TORC1 signaling (biological process, GO:1904263)
- seh1l: involved in, ISS

positive regulation of plasma cell differentiation (biological process, GO:1900100)
- ddrgk1: involved in, ISS

positive regulation of reticulophagy (biological process, GO:0140501)
- ddrgk1: involved in, ISS

prolactin secretion (biological process, GO:0070459)
- VIP: involved in, ISS

protein K69-linked ufmylation (biological process, GO:1990592)
- ddrgk1: involved in, ISS
- ufm1: involved in, ISS

protein localization to Golgi apparatus (biological process, GO:0034067)
- ARL1: involved in, ISS

protein localization to endoplasmic reticulum (biological process, GO:0070972)
- ddrgk1: involved in, ISS

protein ufmylation (biological process, GO:0071569)
- ddrgk1: involved in, ISS
- ufc1: involved in, ISS
- ufm1: involved in, ISS

rescue of stalled cytosolic ribosome (biological process, GO:0072344)
- ddrgk1: involved in, ISS

response to endoplasmic reticulum stress (biological process, GO:0034976)
- ddrgk1: involved in, ISS
- ufc1: involved in, ISS
- ufm1: involved in, ISS

reticulophagy (biological process, GO:0061709)
- ddrgk1: involved in, ISS
- ufc1: involved in, ISS
- ufm1: involved in, ISS

retrograde transport, endosome to Golgi (biological process, GO:0042147)
- ARL1: involved in, ISS

ribosome disassembly (biological process, GO:0032790)
- ddrgk1: involved in, ISS

toxin metabolic process (biological process, GO:0009404)
- ARL1: involved in, ISS
